Golgi vesicle transport
Danio rerio, FishEnrichr library Phenotype GeneRIF

Set type: genes linked to the term through PubMed papers that mention both

Genes (9):
cep83 dync1h1 dzank1 gbf1 ninl optn stx16 trappc11 vps51
